# myosin binding

Organism: Homo sapiens
Source: Harmonizome dataset GO Molecular Function Annotations 2023
Set type: molecular function
Association: gene-molecular function associations from curated gene annotations
Measurement: association by literature curation

Interacting selectively and non-covalently with any part of a myosin complex; myosins are any of a superfamily of molecular motor proteins that bind to actin and use the energy of ATP hydrolysis to generate force and movement along actin filaments. (Gene Ontology, GO_0017022)

Genes (55):
GCSAM RAB6A CALD1 RAB27B RAB3C TRAK1 STXBP5 TOM1 MYLK2 RAB3B RAB11A NPC1L1 LLGL2 SHROOM4 SHROOM1 CXCR4 RHOA LARP6 RAB10 RAB3D ACTA1 ARFGEF1 MYRIP RAB25 MYH8
RAB6B DMD TRIM32 GSN MYBPC1 MYL2 ACTC1 TRAK2 RAB8A PYCARD GIPC1 MLPH TRIOBP MYOC USH2A SPATA6 APEX1 LMTK2 NPHS1 RAB3A NKD2 RALA RAB11B KIRREL1 RAB39B
STXBP5L MYBPC3 RAB14 LLGL1 CORO1A

Link: http://amigo.geneontology.org/amigo/term/GO:0017022
